Organism: Homo sapiens
Source: ChEA3 tissue library, muscle
Content: genes co-expressed with the factor in samples of this tissue

Co-expressed genes (300):
TATDN1P1, ZNF442, TPH1, LRRTM2, NPIPB4, MPV17L, SMG1P1, RP11-309L24.4, APOLD1, C5AR1, RP11-44D5.1, RP11-2H8.4, AC092881.1, SMG1, AL596220.1, SMG1P3, ALDH7A1P2, EXOSC6, PLEKHG1, NR4A2, STEAP4, DENND4A, GPR18, KCP, ZNF460,
ETF1P2, AGO3, DIP2C-AS1, NPIPB5, PREX2, RP11-157K17.5, RPS20P22, AP3B2, SMG1P4, GABPB2, INO80D, MDM4, JMJD1C, ARIH1, KIAA0825, ANKRD44, ANGPT2, ADGB, MCTP1, MARK2P8, LHFPL5, NR4A3, RP11-631M6.3, ATXN7, PDE4B,
CFLAR, DOCK8, SLC6A5, GRP, ELMO1, FCAR, SLC22A5, DENND3, SYNE1, F2RL3, RP11-9J18.1, PCDHGA8, ETS2, LAT2, CHD1, LRG1, CARINH, CTD-2146O16.1, HOOK3, RBM17P2, ZBTB25, MIDEAS, NAIP, MPZL2, LONRF3,
ARHGAP26, PLEKHM1P1, VAV1, ANKLE1, SNX29P2, SGK3, RLIMP1, REL, ZBTB20, RASGEF1B, TCF4, PHC3, NSUN4, VPS13B, SDS, FBXL20, FAM13A, RP11-351O1.4, RP11-274B21.1, CYTH4, PHYKPL, ARID1B, LYST, AC079753.4, ACSM6,
RP11-16E23.4, HYCC2, GPR83, RP11-15J10.8, MAP3K2, RP11-420A21.1, RP11-571F15.2, DGKG, SPMIP2, CHD2, IRF1, AC016549.1, RP11-484L7.2, LRCH3, RP11-453N18.1, POLR2J3, CLEC7A, GPR183, MKLN1, RAPGEF5, RP11-288H12.3, RPL21P123, BAZ2B, ALPK1, PCNX4,
TNS4, RP11-551L14.4, ADGRE2, ZNF483, CIITA, FNIP2, AP000769.1, LETM2, RP11-437B10.1, HEMK1, RPL18AP2, BRAF, CD180, F5, SIK2, PLEKHA1, INPP5B, RP11-392A14.9, MPIG6B, SMG1P7, ZNF141, EIF4E2P1, KMT2E, MEFV, POC1B,
TMEM33, AKAP13, RPL36AP33, NBPF9, RP11-182I10.2, RIF1, RP11-157L3.11, KCNB1, POLR2J2, KMT2C, ANKRD12, ZNF26, MYO1G, SLC11A1, KAT6A, PCDHGA6, ZNF891, HDC, INTS6, ACSBG1, MBD5, RALGAPA2, RP11-292B8.2, CYP4F3, ZNF264,
UBE2CP3, RP5-1198O20.5, RP1-168P16.3, CATSPER2, IGSF6, POU5F2, ADAM32, ASH1L, SNRK, ZNF814, ZNF506, GK5, ESR2, UBR5, RFFL, C9orf72, LAIR1, MLANA, TRAF3IP3, DOC2B, MYO15A, RP11-188C12.2, SHPRH, RREB1, AL136097.1,
HYPK, RP11-648O15.1, DNAH1, CNKSR3, TIGD1, AC096921.2, NFAT5, ZNF791, TAC4, MYO1F, CYP51A1P3, NPL, NCMAP, RP11-346I3.2, AHI1, GP2, BRD7P4, TET2, ZNF529, FOSL2, MTMR7, SSTR2, PTPRE, SMAD2, RPS15AP16,
HSH2D, FCRL1, ATAD2B, RNF19A, IHO1, ZNF674, IL10, RP11-381O7.3, CCL22, CREB5, MED28, RP11-212F11.1, CPEB4, MS4A7, KLF8, TNFSF14, AVPR1A, PDE4D, CCNH, HYKK, ANO2, ANKRD36, FCF1P5, ZNF280D, CPLX2,
GTF2IP7, PTPRC, ZNF546, NPIPB9, ZNF347, CICP27, C3orf62, ENTPD1, GPR82, SPIB, CFAP74, ELK4, RP11-99A14.1, SLC25A37, AL354822.1, NPAT, REV3L, HSPBAP1, PCDHGB8P, CD93, ADAMTS9, SERPINA10, ELF2, ZC3H12D, SHOC1,
TCF7, UGT1A7, RPS16P5, RGPD5, NR4A1, SMG1P5, AC000367.1, RP11-226E21.4, HCAR1, LRIG2, HINFP, ZNF121, DGKD, C12orf76, RPL7L1P3, HMBOX1, TNFRSF1B, RFX3, RFX2, CREBRF, PKD1L2, ZNF562, SZT2, IKZF3, PUS10

Transcription factor: ZNF331 (zinc finger protein 331)
